Organism: Homo sapiens
Source: Harmonizome dataset GDSC Cell Line Gene Expression Profiles
Set type: cell line
Association: gene-cell line associations by differential expression of gene across cell lines
Measurement: gene expression by microarray

High expression (177):
BPGM, PLA2G2F, CASQ1, ZNF211, ACOX1, CLCA4, ZNF587, UBE2D1, BCAT2, FABP4, PIK3C2B, UPK1A, GLTP, GALNT1, SNCG, HPGD, TRIM31, GABBR2, RALGAPB, FER1L4, ZNF224, SRC, UPK3B, ARFGEF1, PATJ,
SLC23A2, TNFAIP2, ZNF552, TMC7, TRAK1, BHMT, CNGA1, CD2AP, LRRC1, ENTPD3, SULT2A1, SPINK1, DPY19L4, RHBG, BCAS1, UPK2, TMEM51, FAM149B1, ZNF468, PTK2, PKN2, MMRN2, SKIL, ZNF329, UPK3A,
SH3GLB2, SLC29A3, SEPTIN8, MR1, EFHD2, MCCC1, BTG2, CYP4B1, UBP1, GAREM1, DTX4, NFE2L2, SRCAP, ASCC2, SGPL1, FBLN1, KDM6A, EMX2, PPP1R13L, CYP2J2, MECOM, PRRG2, PLXNB1, TBX3, BLTP1,
CROT, ABAT, MAP3K8, DHRS2, KCNJ15, TBC1D9, SPG11, CYP4F12, MPZL2, TMEM165, ZNF140, CBLC, ZNF180, RAPGEFL1, NAGK, PLCD1, SPRR1A, EFCAB14, IVL, SRGAP3, PRKCD, AHR, TMT1A, MAOA, MBOAT7,
EPS8L1, ANXA11, JUNB, KEL, VASP, ZNF264, PLEKHG6, HOXA1, MPPED2, ZNF544, IL1RN, POGK, SEMA5A, ZNF146, UBA3, EXOG, PTGS2, FRY, TRIOBP, EIF4G2, HSD17B2, PPFIBP2, MICALL1, RTF1, ZNF222,
AP1G2, ERMP1, CYP24A1, GADD45A, STX12, DGKA, SPAG16, TMEM87A, IDH1, POU2F3, ACOT11, PSCA, ZNF44, RABGAP1L, NF1, FUCA1, FLRT3, TNFRSF21, ALDH1L1, TUSC3, SLC30A1, VIPR1, NRIP1, SLC9A1, VGLL1,
CYB5R1, EIF5, STX6, MYCL, TRPV6, METAP1, HCAR3, SLC14A1, CTSH, MYH14, LXN, BLCAP, PLEKHF1, ZNF665, MMP28, ZC3H12A, ABO, CYB5A, ACVR2A, ACAA1, PTPRU, SETD1B, PPARG, RYK, WASL,
PRKY, SLC1A5

Low expression (351):
PDCL, RC3H2, ARSJ, H4C4, GRIK1, SERPINI1, CDC25B, PNLIP, GABRR2, HOXA6, SNAPC2, DHODH, CCR4, FCGR2C, MPO, MN1, HOXC8, SERPINA4, RABGAP1, PTTG1, SPRY4, NRXN2, AGPAT1, CD28, PDK4,
TRIM36, CEP41, FN3K, PNMA1, EFNA2, FH, KCNMB2, HARS1, PDZRN3, MED9, KCNAB1, SLC34A1, KIR2DL2, HOXC11, BGN, S100A7, UBQLN3, PGC, TBCA, UNC5C, GNG13, IFNA13, RPS23, PARP6, SLC45A2,
IHH, LRIG1, ABCA3, PCDHA2, UMOD, NDUFB8, RAB6B, LY9, ALX3, SCG5, LHX2, F8, SST, DLX4, FHL5, B3GNT1, OLA1, SPON2, MAS1, SLC16A1, CAPN6, GP9, TRIM25, MRPL22, SIGLEC5,
ALPL, LDHA, PDLIM4, PLPPR4, ELAPOR1, RACK1, CRISP2, ADAMTS5, SLC6A16, LORICRIN, SNPH, NSDHL, KLHL9, HSD11B1, H3C10, HRC, CYP2B6, BCORL1, PRAME, HMMR, CENPF, MS4A2, SLC25A30, KIF14, HBD,
ATP8B4, AURKA, ENTPD2, RAB3A, OR7E19P, AKR7A3, RPL24, MMP27, STOM, HCRT, DDX43, TEX13A, PSIP1, COL5A3, AMHR2, CERK, MCOLN3, HK3, VAX2, IFT122, BIN1, NRCAM, ASTN1, RABGGTA, PAX3,
CNTN1, CPNE6, CHRM4, SLC6A13, GNAL, MS4A12, DDX41, BEX1, GIMAP6, PSMB7, LOC51145, DDR2, RALA, A2M, EFR3B, TMEM100, RACGAP1, GAPDH, H2BC14, TBX21, ETNPPL, ID2B, TECTA, MXI1, SOX10,
ASCL3, CCNB1, PLK1, EIF2B4, PCOTH, RHCE, VGF, THAP3, TCL1B, GNAT3, SALL1, ACP5, NINJ2, HINT1, SERPINA2, MPP1, PPP2R5D, SLC66A3, RGCC, H2BC13, OR7A17, PRDM5, IGHG1, NCAM2, TRAIP,
PBX3, ROBO4, ZP2, RPL26L1, SEPTIN6, TROAP, CD160, EIF5A2, GPR32, APOL5, NDUFB6, LAT, IFNA17, GIPR, MS4A4A, DENND1A, BMP2K, COX7C, FMNL2, CENPA, PLA2G1B, FGG, ATPAF2, KRT12, CCL8,
FBXO4, CAPN11, SLC39A9, GPR27, SERPINE2, CADM3, H2BC4, TTR, BNIP1, SHCBP1, POLR3G, KIFC1, CPB1, CCT7, FAM110D, GEM, HYMAI, OMP, NSG2, CLC, RAB9BP1, IL10, NTSR1, TNNI3K, C8G,
KIF18A, GDF9, ATP5F1B, PGM1, PMP22, ENG, KRT76, GC, LILRA5, PTPRT, STXBP1, S100A1, PTGER2, CDKN3, ABCC6, EFHD1, ZPR1, VSX1, PRKG1, NFE2, PSD, AURKB, ABCC8, HIGD2A, HPX,
SLC25A11, CKS2, PTPRJ, FOXM1, CTH, CLEC1A, CDH18, PRLR, STARD8, TOM1, BRD8, ARHGEF4, UBE2D2, SLC24A3, MPP3, ANGPTL7, SIRPA, ERC2, MYL4, IQGAP2, PENK, CYLC2, TPX2, SLC6A12, SLC25A37,
NR2F1, B4GALNT1, CHST11, CHML, F11, TBR1, TSKS, CDC20, GUCA2A, PZP, SIRT4, PRLH, ABCD2, ATP1A3, LRRTM4, FOXG1, DUX1, GCAT, KLK14, NKG7, MSN, NCAN, HBA1, ATP4B, KRT4,
SLC7A10, FXR2, EVI2B, SPAG5, KCNC4, MMP17, GLRA2, SAMD14, MC5R, IFNA1, RAVER2, MGAT3, DDC, CCL4, MRPS27, MVD, AP1S2, ADAM5, MSTN, HOXB13, EFHC2, IKZF1, KIF20A, ACTL7A, DNTT,
EIF3G, SPDL1, MAGEA4, EEF2, TUBA8, FNDC4, TIMP4, LFNG, SPC25, INHA, BAZ2A, CDX4, KALRN, DLGAP5, GPR31, SAP30L, OR2H1, PTTG3P, EIF4A1, LDHAL6B, HAND2, GNAT2, TCOF1, ANKHD1, FGF6,
CHST10

Gene set: DSH1
